GO term: regulation of imaginal disc-derived leg joint morphogenesis
Species: Drosophila melanogaster
Database: Gene Ontology annotations
Description: Any process that modulates the frequency, rate or extent of imaginal disc-derived leg joint morphogenesis, the process in which the anatomical structure of the imaginal disc-derived leg joint is generated and organized.
Identifier: GO:0110137
Parent terms: is a regulation of anatomical structure morphogenesis
Regulates: regulates imaginal disc-derived leg morphogenesis
Aspect: biological process
Evidence codes: IMP mutant phenotype

Genes annotated directly (1):
- mir-8 (mir-8 stem loop): involved in, IMP PMID:17923093
